calcium-dependent cysteine-type endopeptidase activity
Mus musculus, Gene Ontology annotations

Catalysis of the hydrolysis of nonterminal peptide bonds in a polypeptide chain by a mechanism using a cysteine residue at the enzyme active center, and requiring the presence of calcium.

Identifier: GO:0004198
Parent terms: is a cysteine-type endopeptidase activity
Aspect: molecular function
Evidence codes: IBA biological aspect of ancestor; IDA direct assay; IEA electronic annotation; IMP mutant phenotype; ISO sequence orthology; ISS sequence or structural similarity; TAS traceable author statement

Genes annotated directly (9):
- Capn8 (calpain 8): enables, IDA PMID:17646163; IMP PMID:17646163; IEA; IBA
- Capns2 (calpain, small subunit 2): enables, IEA
- Capn3 (calpain 3): enables, IDA PMID:15138196; IEA; IBA; ISO
- Adgb (androglobin): enables, IEA
- Capn2 (calpain 2): contributes to, ISO; IEA | enables, TAS PMID:10825211; IDA (has input Lamp2) PMID:22555453; IDA PMID:22711986; TAS; 4 more
- Capn10 (calpain 10): enables, IEA; IBA; ISO
- Capns1 (calpain, small subunit 1): contributes to, ISO | enables, IMP PMID:10825211; IEA
- Capn7 (calpain 7): enables, IEA
- Capn1 (calpain 1): enables, TAS PMID:10825211; IDA PMID:17529984; IEA; IBA; 2 more

Genes annotated directly: enables, IEA; IBA (6):
Capn11, Capn12, Capn13, Capn15, Capn5, Capn9

Shown not to apply (1):
- Capn6 (calpain 6): enables, IBA

Complexes and other annotated entities (1):
- mu-Calpain complex: enables, ISS
